# dormancy process

Organism: Caenorhabditis elegans
Source: Gene Ontology annotations
Aspect: biological process
Evidence codes: IEA electronic annotation

A developmental process in which dormancy (sometimes called a dormant state) is induced, maintained or broken. Dormancy is a suspension of most physiological activity and growth that can be reactivated.

Genes annotated directly (2):
- lin-12 (lin-12/Notch intracellular domain): involved in, IEA
- glp-1 (glp-1/Notch intracellular domain): involved in, IEA

Further genes annotated to more specific terms (29):
hlh-13, daf-4, ins-18, che-3, daf-7, daf-2, daf-8, osm-5, dhs-28, hcf-1, nuo-1, che-11, osm-1, daf-22, fbxl-1, tatn-1, dyf-11, daf-31, lag-2, osm-3, lag-1, strd-1, crh-1, bpnt-1, age-1,
daf-1, daf-25, kin-29, hlh-25

Identifier: GO:0022611
Parent terms: is a developmental process
Child terms with annotated genes: entry into diapause (17); exit from diapause (11); maintenance of diapause (4)
